GO term: glutathione disulfide oxidoreductase activity
Species: Mus musculus
Database: Gene Ontology annotations
Description: Catalysis of the reaction: 2 glutathione + electron acceptor = glutathione disulfide + electron donor.
Identifier: GO:0015038
Synonyms: glutathione disulphide oxidoreductase activity
Parent terms: is a disulfide oxidoreductase activity
Child terms with annotated genes: glutathione-disulfide reductase (NADPH) activity (1); glutathione dehydrogenase (ascorbate) activity (3)
Aspect: molecular function
Evidence codes: IBA biological aspect of ancestor; ISO sequence orthology

Genes annotated directly (1):
- Glrx (glutaredoxin): enables, IBA; ISO

Further genes annotated to more specific terms (4):
Gsto1, Gsr, Gsto2, Clic1
